positive regulation of hepatocyte proliferation
Gallus gallus, Gene Ontology annotations

Any process that activates or increases the frequency, rate or extent of hepatocyte proliferation.

Identifier: GO:2000347
Parent terms: is a positive regulation of epithelial cell proliferation; is a regulation of hepatocyte proliferation
Regulates: positively regulates hepatocyte proliferation
Aspect: biological process
Evidence codes: IEA electronic annotation

Genes annotated directly (1):
- TNFAIP3 (TNF alpha induced protein 3): involved in, IEA
